carotenoid dioxygenase activity
Danio rerio, Gene Ontology annotations

Catalysis of the oxidative cleavage of carotenoids.

Identifier: GO:0010436
Parent terms: is a oxidoreductase activity, acting on single donors with incorporation of molecular oxygen, incorporation of two atoms of oxygen
Aspect: molecular function
Evidence codes: IBA biological aspect of ancestor

Genes annotated directly (1):
- bco2a (beta-carotene oxygenase 2a): enables, IBA
